TMSB4XP2 (Homo sapiens): relations recorded in MSigDB transcription factor motif sets

TMSB4XP2 has its expression controlled by VSX1.